Organism: Homo sapiens
Source: miEAA, TransmiR Transcription factors precursor

microRNAs (4):
- hsa-mir-10396a
- hsa-mir-3648-2
- hsa-mir-663a
- hsa-mir-4485

microRNA set: ZC3H11A
